# PMC9246109-pbio.3001682.s004.xlsx-deseq TypeIIIvsE4 dn-Type III Arrested Versus E4 Down-Regulated

Organism: Homo sapiens
Source: Enrichr library Rummagene signatures
Set type: gene sets mined from supplementary tables of open-access papers
Resource: https://rummagene.com/

Labelled down (706):
CSNK2A1 ZBTB20 NTSR1 TMEM191B AP1S3 CACNG7 CENPV SLC35G4 ASMT FXYD7 ELFN2 CT47A9 ZSWIM9 KIF4B KRTAP10-3 PPP1R2P1 OPN1MW3 COL6A2 MT2A EVPL SPATA25 RBPJL FRMPD3 RTL6 CSNK2A3
SIGLEC15 SET PCDH11X SLC44A4 EIF5A LHB ZFYVE28 HEPACAM DGKG EIF5AL1 OPN1MW FAM227B BHLHE23 PEX3 SCARF2 ZCWPW2 H2BW1 ATAD3A NAALADL1 RHCE ZNF718 ERAS SMIM10L2B KCNE5 PTTG3P
CLEC2D NANOGP8 FA2H PCDH11Y SEPTIN6 ACR GBX1 PPP1R2 PDGFB POU5F1 ACOT9 ZBTB14 COL6A1 OLIG2 RPE CHRNG RNF215 FBXW10B SAA1 NKX2-4 CALB1 HAVCR2 UQCRH DENND6B DOK4
WAS MAP3K10 RIMBP3B CT47B1 OPN1MW2 IFT74 BTN1A1 KRTAP10-8 KRTAP10-9 SOX6 ERMARD SAMD10 DLX3 INTS6L SSX5 ZNF284 FMO2 CT47A2 MS4A4A FAM236D CCL15 ARHGAP4 DNAAF4 GLUD2 RTL5
CFP PPP1R16B KCTD17 PNMA6E UPK3A SYNE4 LHFPL3 TFAP4 SBNO2 PTK6 PRRG3 MAGEA4 CPT1B GARIN5B TCEANC H2AC4 MAP1LC3B2 TNFSF13B MAGEA10 F2RL3 GDF5 CAMK1 CGB7 SPEF1 TNFRSF13C
FBXW10 CDH22 H3C14 POU5F1B TMEM191C KRTAP10-2 WIPI1 ALG1 ATAD3C MGAT3 SNX32 WFDC3 PODN KRTAP10-6 LRRC3 TMEM65 AVP MERTK RAB33A KCNAB3 GGTLC2 USP40 HNRNPA1 CACNA1I OPRL1
GJD3 CD209 CATSPERH CRYBA4 DAB1 PBLD CTXN1 CUL9 FRMD5 TTC39B RAB18 CACNG6 ZFP92 CDH4 SBK3 PTTG2 TMEM74B COPG2 LMTK3 MT1X NMNAT3 FAM86B2 PSORS1C2 SLC38A5 SPATA1
GATA1 RPL22L1 CCDC22 KRTAP12-3 ALG1L2 ZNF784 LRRC37A PRPS1L1 DMRTC1 HORMAD2 KALRN CDKAL1 TEKTIP1 FAM246A FAM47A MYT1 SHANK3 MFAP4 SLC17A9 ZC3H11A ZNF221 TSSK2 ATP5MGL CTSZ IL9R
MAMDC4 RIPPLY1 FBXW11 TGIF2LY KIRREL2 EBF1 H3C15 TTC8 BNC2 ARHGAP40 BBS7 SSTR2 ANKRD60 SHANK1 GGTLC3 DNAL4 COL15A1 EPHB4 TFF1 TF SEC14L5 OR7C2 ITGB2 FAM47DP EIF2S3
NLGN3 CSF2RB FKBP1C NKAIN4 FAM47C KRTAP10-11 OPN1LW SCRT2 CT47A5 AVPR2 COL4A6 NFAM1 TTLL8 GGTLC1 YIPF7 FXYD1 ITIH6 TEX13B ST8SIA1 ZNF716 ZNF90 BICDL2 LRRC74B MAGEE1 AK7
PAX1 VSTM2L XPNPEP2 CGB8 RFX4 P2RX6 AKR7L P2RY4 MAGEB6B CEACAM16 FAM246C UPB1 SRGAP3 IGFALS MPP1 TGFB2 GAL3ST1 CYP2D6 LKAAEAR1 RHD MRPS27 CCDC69 SSTR3 KLHDC7B MMP9
SLC16A9 PLA2G6 GNG13 ENTPD5 WNT7B CCL23 CT47C1 KYAT3 CRYBB3 NOG ZNF726 CRYAA SAA2 RAB12 SSTR4 CT47A10 ACSL4 CCN5 GPR173 AR EMID1 DSE ANGPT2 UBASH3A LDAH
ACTL7B ADRA1D PROB1 OR7C1 EDARADD SACK1C ATP2B3 SSX6P DHFR2 ETV3L SLC35G3 MAGEA3 BIK ATAD3B FBXO38 IRGC GPER1 SMIM10 SLC35G5 LRRC45 TGM2 OLIG1 AMY1A OAF SMIM10L2A
ZNF579 SP100 KRTAP10-12 DNALI1 CGB1 FAM86B1 DNAJC28 LRRC37B SULT1A2 CHRNB3 KRTAP12-2 CYP2D7 MYH7B DHFR LYST FATE1 FAM47B RTL8A RGS11 MAGEB6 TOMM20L RAB27A TMEM106B LRRN4 RBBP8NL
CHST6 SSX7 CIITA TSEN15 MAGEA1 CFAP57 ZSCAN5C ZSCAN5A ZNF732 RNF39 AMELY ZBTB6 ME2 IL2RB AMELX DUSP9 NFKBID CCM2L MCTS2 FGF23 FOXO6 SEZ6 TTYH1 NR0B1 CCDC106
CLDN9 CT47A1 MSH5 HBE1 ZNF385C FOXS1 BIRC7 UNCX TMEM8B RIMS3 ANP32D FAM246B ZNF595 SOWAHD GGT2P GATA5 IGLL5 FRY KRTAP10-5 IL11 CHMP4BP1 SELENOO TMSB4X VPREB1 MAGEA6
MLC1 MAGEA2B SATL1 IDO1 SSX3 TRIM66 PCDHB6 C5AR2 ZDHHC8 FOXO4 CGB3 GLUD1 ADGRG2 RTN4IP1 FNDC11 LRRC75B TCTN1 KCNJ4 FADS2 ABHD16B PTGIR TADA1 SMAD9 ARHGEF38 RPEL1
CDH2 KCNJ15 SULT1A4 LGI4 SH3BP1 NIBAN3 PANX2 SMIM45 KLHL22 PPP1R2B DOK5 CT47A7 MAPK11 DYNLT4 MAGEA11 SLC2A3 HRH3 PARVB EPB41L3 ARR3 CT47A12 TCEAL5 LSP1 SYSRN AMY2B
HDAC10 HELZ2 DCPH1 CETN3 OGFRL1 NOBOX SSX8P PCYT1B PPP1R3F CGB5 GPR160 TMEM89 H3C13 ARVCF FAM110A EEF2KMT JPH2 RENBP CACNA1A KRTAP10-1 ZDHHC21 DUSP15 SRPX2 B3GALT9 PRG4
NHSL2 SOX18 MAGEA12 STARD8 TFF3 ZNF708 CLDN5 KRT80 CCDC17 ZNF865 CCDC194 MYL9 EBF4 SBK2 BGN MIOX ZC3H11B SEMA4C NFXL1 OCSTAMP IGLL1 DMRTC1B RTL8B USP27X CDC42EP5
SLC2A14 CD82 CCDC175 TUBGCP5 ERH ASAH2 CCL28 C5AR1 NANOG KLF15 ANO8 GRAMD4 MT3 MAP1LC3B SLC16A8 MS4A4E ENGASE AXL DEFB124 RASD2 ALPI ERN2 AMY1B SLC4A1 THNSL1
SHISA8 ZSCAN5DP LRRCC1 EIF2S3B PTTG1 GFRA4 UMODL1 CLDN11 TP53TG5 TSPEAR KRTAP10-4 RAB29 MAML3 FKBP1A SEMA3E PCDH15 MPPED1 SYN1 ANKRD55 CT47A4 NPTXR PGAM1 ATP5MG HNRNPA1L3 CT47A6
CDK20 TAFA5 HES7 SH3GLB2 SEPTIN5 CCDC92 SGPP2 CT47A3 SCLT1 RSPO4 RWDD3 PCP2 TMEM59L PABPC1 TAGAP SETSIP NALF2 YPEL4 FAM236A ACTC1 MAGEA9 EDDM13 SSX2 FHOD1 UCN
CRYBB2 TUBA1A TGIF2LX KLK14 SOX3 SULT1A1 RNF225 RAI2 CHRNA4 SHISAL1 MMAA PWWP4 TBX1 SSX4 CHMP4B PDZD4 GGT3P XKRX GGT1 MAGEA9B MID1IP1 ZNF490 BRSK1 IRS4 GJB1
KLK9 ALPP UQCRHL PAQR8 SAA4 LRRC37A3 PABPC3 LRRC37A2 AMY1C LIME1 PCSK4 ZNF117 HNRNPA1L2 GPR119 GSC2 H2AC8 IMPACT ZSCAN5B CT47A8 LGALS2 CC2D2B RBM45 MYBPC2 WBP2NL SYVN1
ANGPTL8 ZNF354C SULT1A3 APLN CCDC188 FAM236B GAS2 KIF4A GALR3 TUBB3 KRTAP10-10 SSX2B CYTH4 KANTR CLDN14 ETNPPL CGB2 CREB3L1 AKR7A3 IFT122 CA5B PNMA6F PLA2G3 SSX9P MAGEA8
PNMA8B HEATR3 CXCR3 NKAIN3 RIMBP3 DNAJB7 ZNF728 LMNTD1 PLEKHH2 AKR7A2 CHST5 H1-3 ABCC3 APOH MPP7 RTL8C MAGEA2 CD99L2 PTGR3 NKX2-2 SRMS PGAM4 SOX10 EVA1C NRK
TCEAL3 OSM SIK1 PNCK SSX4B ALPG LRRK1 ASPDH AMY2A PNPLA5 CORO1A TSEN2 PABPC1L MAMLD1 SASH3 SPIB NKPD1 EVI5L LRFN1 NANOGP1 TMPRSS6 SLC35G6 PPP1R3D SSX1 RIMBP3C
HAS1 RARB NCF4 ARHGAP6 CT47A11 UCHL5

Study: PMC9246109
